# pontocerebellar hypoplasia type 5

Organism: Danio rerio
Source: Alliance of Genome Resources disease annotations
Evidence codes: IEA electronic annotation

A pontocerebellar hypoplasia that is characterized by severe olivopontocerebellar hypoplasia and degeneration leading to early lethality, has material basis in autosomal recessive inheritance of mutation in the TSEN54 gene.

Associated genes (1):
- tsen54 (TSEN54 tRNA splicing endonuclease subunit): implicated via orthology, IEA based on TSEN54 (Hsa)

Identifier: DOID:0060274
Synonyms: fetal-onset olivopontocerebellar hypoplasia; PCH5
Parent terms: is a pontocerebellar hypoplasia
